GO term: positive regulation of phagocytosis, engulfment
Species: Gallus gallus
Database: Gene Ontology annotations
Description: Any process that activates or increases the frequency, rate or extent of the internalization of bacteria, immune complexes and other particulate matter or of an apoptotic cell by phagocytosis.
Identifier: GO:0060100
Parent terms: is a positive regulation of phagocytosis; is a regulation of phagocytosis, engulfment; is a positive regulation of membrane invagination
Regulates: positively regulates phagocytosis, engulfment
Aspect: biological process
Evidence codes: IEA electronic annotation

Genes annotated directly: involved in, IEA (6):
- TREM2 (triggering receptor expressed on myeloid cells 2)
- ANO6 (anoctamin 6)
- NCKAP1L (NCK associated protein 1 like)
- STAP1 (signal transducing adaptor family member 1)
- APPL2 (adaptor protein, phosphotyrosine interacting with PH domain and leucine zipper 2)
- RAB31 (RAB31, member RAS oncogene family)
